Disease: Intellectual Developmental Disorder with Behavioral Abnormalities and Craniofacial Dysmorphism with or without Seizures
Species: Homo sapiens
Database: Rat Genome Database disease ontology annotations
Description: A disease characterized by impaired intellectual development or developmental delay of varying severity with impaired motor skills and language delay. Macrocephaly, obesity, and overgrowth are frequently seen. Approximately half of patients experience seizures, and neurobehavioral disorders including autism are usually present.
Identifier: DOID:9004521
Synonyms: IDDBCS; NEDMS; NEURODEVELOPMENTAL DISORDER WITH MACROCEPHALY AND WITH OR WITHOUT SEIZURES; PHF21A-RELATED CONDITION; PHF21A-RELATED DISORDERS
Parent terms: is a epilepsy; is a Macrocephaly; is a Neurodevelopmental Disorders
Evidence codes: IAGP association of genotype and phenotype

Genes annotated directly (2):
- PHF21A (PHD finger protein 21A): IAGP from ClinVar; IAGP from OMIM; IAGP from ClinVar PMID:22770980; 2 more
- CIC (capicua transcriptional repressor): IAGP from ClinVar PMID:25741868
